loop of Henle development
Homo sapiens, Gene Ontology annotations

The process whose specific outcome is the progression of the loop of Henle over time, from its formation to the mature structure. The loop of Henle is a nephron tubule that connects the proximal convoluted tubule to the distal convoluted tubule.

Identifier: GO:0072070
Synonyms: intermediate tubule development
Parent terms: is a nephron tubule development
Child terms with annotated genes: ascending thin limb development (4); descending thin limb development (1); specification of loop of Henle identity (4); metanephric loop of Henle development (6)
Aspect: biological process
Evidence codes: IEA electronic annotation

Genes annotated directly (2):
- JAG1 (jagged canonical Notch ligand 1): involved in, IEA
- DLL1 (delta like canonical Notch ligand 1): involved in, IEA

Further genes annotated to more specific terms (10):
AQP1 HES5 IRX1 IRX2 IRX3 PKD1 PKD2 POU3F3 UMOD WNT7B
